# Oxymorphone Action Pathway

Organism: Rattus norvegicus
Source: PathWhiz, Enrichment Map gene sets
Note: members projected from human orthologs

Genes (27):
Adra1a, Atp1a1, Atp1a2, Atp1a3, Atp1a4, Atp1b1, Atp1b2, Atp1b3, Cacna1a, Cacna2d2, Cacnb1, Chrna4, Chrnb2, Drd1, Fxyd2, Grin1, Grin2a, Htr1a, Kcnd2, Oprm1, Pcsk2, Pomc, Scn10a, Scn1b, Slc6a2,
Slc6a3, Slc6a4

Identifier: PW000418
